Alcoholic Liver Diseases
Homo sapiens, Enrichr library DisGeNET

Set type: genes associated with a disease
Resource: https://www.disgenet.org

Genes (84):
- ABCD1 (ATP binding cassette subfamily D member 1)
- ADH1B (alcohol dehydrogenase 1B (class I), beta polypeptide)
- ADH1C (alcohol dehydrogenase 1C (class I), gamma polypeptide)
- AGTR1 (angiotensin II receptor type 1)
- AKR1A1 (aldo-keto reductase family 1 member A1)
- ALDH1A1 (aldehyde dehydrogenase 1 family member A1)
- ALDH1B1 (aldehyde dehydrogenase 1 family member B1)
- ALDH2 (aldehyde dehydrogenase 2 family member)
- APOA1 (apolipoprotein A1)
- AVP (arginine vasopressin)
- CCL2 (C-C motif chemokine ligand 2)
- CCL5 (C-C motif chemokine ligand 5)
- CCN2 (cellular communication network factor 2)
- CD14 (CD14 molecule)
- CDKN2A (cyclin dependent kinase inhibitor 2A)
- CHST3 (carbohydrate sulfotransferase 3)
- CTLA4 (cytotoxic T-lymphocyte associated protein 4)
- CXCL8 (C-X-C motif chemokine ligand 8)
- CYP2E1 (cytochrome P450 family 2 subfamily E member 1)
- ELANE (elastase, neutrophil expressed)
- EPHX1 (epoxide hydrolase 1)
- GLS (glutaminase)
- GOLM1 (golgi membrane protein 1)
- GSTK1 (glutathione S-transferase kappa 1)
- GSTM1 (glutathione S-transferase mu 1)
- GSTP1 (glutathione S-transferase pi 1)
- GSTT1 (glutathione S-transferase theta 1)
- HAMP (hepcidin antimicrobial peptide)
- HFE (homeostatic iron regulator)
- HK2 (hexokinase 2)
- HLA-A (major histocompatibility complex, class I, A)
- HLA-DOA (major histocompatibility complex, class II, DO alpha)
- HMGB1 (high mobility group box 1)
- HPGDS (hematopoietic prostaglandin D synthase)
- HSPA5 (heat shock protein family A (Hsp70) member 5)
- HYCC1 (hyccin PI4KA lipid kinase complex subunit 1)
- IL10 (interleukin 10)
- IL17A (interleukin 17A)
- IL1B (interleukin 1 beta)
- IL1RN (interleukin 1 receptor antagonist)
- IL22 (interleukin 22)
- IL6 (interleukin 6)
- IRF3 (interferon regulatory factor 3)
- KRT8 (keratin 8)
- MAPK14 (mitogen-activated protein kinase 14)
- MIF (macrophage migration inhibitory factor)
- MIP (major intrinsic protein of lens fiber)
- MIR21 (microRNA 21)
- MIR212 (microRNA 212)
- MIR34A (microRNA 34a)
- MIR570 (microRNA 570)
- MPRIP (myosin phosphatase Rho interacting protein)
- MSH2 (mutS homolog 2)
- MUC2 (mucin 2, oligomeric mucus/gel-forming)
- NCAN (neurocan)
- NFE2L2 (NFE2 like bZIP transcription factor 2)
- NFKB1 (nuclear factor kappa B subunit 1)
- PMS2 (PMS1 homolog 2, mismatch repair system component)
- PNPLA3 (patatin like domain 3, 1-acylglycerol-3-phosphate O-acyltransferase)
- PPARA (peroxisome proliferator activated receptor alpha)
- PPARD (peroxisome proliferator activated receptor delta)
- PPARG (peroxisome proliferator activated receptor gamma)
- PPP1R2C (PPP1R2 family member C)
- PSC (Cholangitis, primary sclerosing)
- RBP4 (retinol binding protein 4)
- RIPK3 (receptor interacting serine/threonine kinase 3)
- SELE (selectin E)
- SIRT1 (sirtuin 1)
- SLCO6A1 (solute carrier organic anion transporter family member 6A1)
- SMN1 (survival of motor neuron 1, telomeric)
- SMN2 (survival of motor neuron 2, centromeric)
- SOD2 (superoxide dismutase 2)
- SPP1 (secreted phosphoprotein 1)
- ST6GAL1 (ST6 beta-galactoside alpha-2,6-sialyltransferase 1)
- ST8SIA4 (ST8 alpha-N-acetyl-neuraminide alpha-2,8-sialyltransferase 4)
- STAT3 (signal transducer and activator of transcription 3)
- TGFA (transforming growth factor alpha)
- TGFB1 (transforming growth factor beta 1)
- TLR4 (toll like receptor 4)
- TNF (tumor necrosis factor)
- TRPV1 (transient receptor potential cation channel subfamily V member 1)
- UCHL1 (ubiquitin C-terminal hydrolase L1)
- VLDLR (very low density lipoprotein receptor)
- XBP1 (X-box binding protein 1)
